# interleukin-7 receptor binding

Organism: Gallus gallus
Source: Gene Ontology annotations
Aspect: molecular function
Evidence codes: IEA electronic annotation

Binding to an interleukin-7 receptor.

Genes annotated directly (1):
- IL7 (interleukin 7): enables, IEA

Identifier: GO:0005139
Parent terms: is a cytokine receptor binding; is a growth factor receptor binding
